Organism: Homo sapiens
Source: ChEA3 tissue library, all tissues
Content: genes co-expressed with the factor in samples of this tissue

Co-expressed genes (300):
POU5F1P5, RP11-12A20.12, RPL23AP47, GATA1, PMFBP1, ZNF415P1, RPSAP70, MTCO3P39, PRPF39, ZNF680, SIRAL2, SPATA33, BP-2189O9.2, CALHM1, TASP1, OR10AD1, DNAJB9, NDUFAF5, AC006014.7, HSPE1P13, MICU1, PI4KAP2, AC013474.4, SURF1, OR8B5P,
REEP4, AC000095.9, C12orf56, GLP1R, PTRH2, PAAF1, ZNF500, TUFMP1, RP11-1277A3.2, RP11-343C2.10, C6orf136, CTA-351J1.1, LETMD1, RP11-30K9.7, HECTD2, ZNF274, ATP6AP1L, FAM156A, EID2B, RP11-383J24.2, RP1-102E24.6, PKN3, C1QTNF12, AGTR1, CLCN3P1,
COG6, CFAP97D1, ZNF611, DMRTC1B, MINAR2, RP11-167N24.3, PACRGL, SLC12A3, THNSL1, RP4-728D4.3, RP11-624J6.2, PDCD6IPP2, PSMD12P1, POLN, RP11-392E22.9, SULT1A3, SIMC1, VN2R17P, RAB33B, SLC22A11, TUBE1, IFT38, EIF4EBP3, TMC1, KCTD10,
GDAP2, RP11-193F5.4, SPAG4, RPL21P106, TCAM1P, REDIC1, ZNF83, CPNE8, RP4-777O23.3, ELMOD3, LUC7L, RP11-307A17.2, GLRA1, AC012354.8, RP1-34L19.1, KDF1, ZNF891, GCNT1, AC156455.2, AC067940.1, LRIG3, LGSN, OLA1P3, RP11-515E23.1, CCDC142,
CTD-3006G17.2, BMS1P4, SETP12, PCDHGA8, KRABD4, PI4KAP1, THUMPD1, CDH10, NCMAP, FBXO27, ZNF774, RDH13, NEIL2, RP11-834C11.7, TCF23, LRRC63, ZNF99, PPY2P, PLEKHD1, USHBP1, LECT2, AOC4P, RP11-147I3.1, ASXL3, PNLIPP1,
AIRE, AC009120.3, MAPK8, BP-2171C21.2, CLLU1, RP11-161H23.8, ASB18, AGO1, ZRANB3, PCDHGB8P, OR51J1, NDUFS7, TFIP11, CYCSP10, DNAH14, TRAPPC2, SYCE3, KRABD2, TMED6, SH3YL1, RP11-339B9.1, EEF1AKMT3, RP5-1000K24.2, TMC7, RAD52,
TPTE2P2, FER1L5, PRELID2, AC006014.8, XXBAC-BPG181B23.6, SLC25A33, C17orf75, ZNF541, GUSBP2, PLA2G10, COG7, ZNF426, FXNP2, MFSD6L, RP11-287J9.1, CSNK1A1P1, TRIM73, AC126544.4, NYAP2, CTD-2206N4.4, UBOX5, MANSC1, RHBG, EIF4BP2, RP11-111F5.5,
UNC79, PGBD4, SPRTN, RP11-566K19.12, ZNF549, DDX19B, AC110926.4, DDX50P1, GAN, LETM2, POMT2, RP11-2I17.1, ASNSP1, EFCAB3, C2orf81, ATP5F1AP10, PDE6A, DET1, BSND, SMIM8, C3orf49, ZNF382, MAGED4, LINC00674, ZNF785,
RP11-15G8.1, SNHG32, TBC1D32, RP11-1016B18.1, KRT18P1, RP11-43F13.1, UBE2Q2P1, SPDYE12, FTLP14, ZNF232, GPRIN3, AL365202.1, TMEM17, PKD1L2, HMGB1P21, RP11-204M4.2, RP11-166O4.4, ZBTB8B, HSD17B1P1, AC073551.1, PIBF1, GYG2P1, PNCK, RP11-396M11.1, SLC16A4,
OGFOD1, MUM1, OPRD1, RSU1P2, SLC35G1, RP11-4K3__A.3, CROCCP3, SHOX, RP11-269M20.1, ZNF414, OSBPL6, NUDT11, LDHAL6CP, RP11-255H23.2, SAXO5, ZNF793, MTF2, PIAS2, MRLN, GSDMA, ZNF789, ZNF556, AC063976.7, SLC44A3-AS1, RPL8P2,
MTND1P15, UNC93B6, TSPAN10, CCDC163, ZNF583, ZNF512, ADAMTSL2, CHEK2P2, XKR5, RP5-1063M23.3, TP53RK, MTND6P7, TLCD4-RWDD3, CEACAM22P, TMEM267, AKAP17A, TOM1L1, FAM228B, CCNB3P1, CCDC38, RP11-1348G14.1, COX15, TANGO2, HTR1D, ATG9B,
RP11-568J23.1, MAP3K15, RP3-412A9.15, ANKRD30B, RPS12P2, RP11-589F5.4, MTRNR2L5, CTD-3105H18.18, PGM5P2, ATP6V0A4, RP11-503N18.5, GTPBP4, HMGB1P8, ZNF461, ZMYND8, TTLL2, SLIRP-OT1, TRPV1, SLC16A12, ZNF33B, TCEANC2, PCNT, C2orf92, F2RL3, BBS1

Transcription factor: ZNF133 (zinc finger protein 133)
